# Psychosis, Brief Reactive

Organism: Homo sapiens
Source: Harmonizome dataset DisGeNET Gene-Disease Associations
Set type: disease
Association: gene-disease associations curated from genetic association studies
Measurement: genetic association by data aggregation from genome-wide association and other genetic association studies

Genes (14):
- AVP (arginine vasopressin)
- BDNF (brain derived neurotrophic factor)
- CPLX1 (complexin 1)
- CPLX2 (complexin 2)
- DRD5 (dopamine receptor D5)
- GRIN1 (glutamate ionotropic receptor NMDA type subunit 1)
- HTR1B (5-hydroxytryptamine receptor 1B)
- HTR2A (5-hydroxytryptamine receptor 2A)
- NR3C1 (nuclear receptor subfamily 3 group C member 1)
- NTRK1 (neurotrophic receptor tyrosine kinase 1)
- PVALB (parvalbumin)
- RBM12 (RNA binding motif protein 12)
- SELENBP1 (selenium binding protein 1)
- SNAP25 (synaptosome associated protein 25)

Link: https://www.disgenet.org/browser/0/1/0/C0033958
